# protein neddylation (GO:0045116)

Organism: Danio rerio
Source: FishEnrichr library GO Biological Process 2018
Set type: genes annotated to a Gene Ontology biological process

Genes (13):
- dcun1d1 (DCN1, defective in cullin neddylation 1, domain containing 1 (S. cerevisiae))
- dcun1d2a (DCN1, defective in cullin neddylation 1, domain containing 2a)
- dcun1d2b (DCN1, defective in cullin neddylation 1, domain containing 2b)
- dcun1d3 (defective in cullin neddylation 1 domain containing 3)
- dcun1d4 (DCN1, defective in cullin neddylation 1, domain containing 4 (S. cerevisiae))
- dcun1d5 (DCN1, defective in cullin neddylation 1, domain containing 5 (S. cerevisiae))
- nae1 (nedd8 activating enzyme E1 subunit 1)
- nedd8l (NEDD8 ubiquitin like modifier, like)
- rbx1 (ring-box 1, E3 ubiquitin protein ligase)
- rnf7 (ring finger protein 7)
- si:ch1073-205c8
- uba3 (ubiquitin-like modifier activating enzyme 3)
- ube2f (ubiquitin-conjugating enzyme E2F (putative))
